positive regulation of protein localization to membrane
Canis lupus familiaris, Gene Ontology annotations

Any process that activates or increases the frequency, rate or extent of protein localization to membrane.

Identifier: GO:1905477
Synonyms: positive regulation of protein localisation in membrane; positive regulation of protein localization in membrane; up regulation of protein localisation in membrane; up regulation of protein localization in membrane; up regulation of protein localization to membrane; up-regulation of protein localisation in membrane
Parent terms: is a positive regulation of cellular process; is a positive regulation of protein localization; is a regulation of protein localization to membrane
Regulates: positively regulates protein localization to membrane
Child terms with annotated genes: positive regulation of protein localization to plasma membrane (36); positive regulation of protein localization to ciliary membrane (1); positive regulation of receptor clustering (5)
Aspect: biological process
Evidence codes: IEA electronic annotation

Genes annotated directly: involved in, IEA (4):
- DSG3 (desmoglein 3)
- NECAB2 (N-terminal EF-hand calcium binding protein 2)
- PKP1 (plakophilin 1)
- PRKN (parkin RBR E3 ubiquitin protein ligase)

Further genes annotated to more specific terms (41):
- ANXA13 (annexin A13)
- STAC (SH3 and cysteine rich domain)
- DAG1 (dystroglycan 1)
- ITGA3 (integrin subunit alpha 3)
- RHOG (ras homolog family member G)
- AGR2 (anterior gradient 2, protein disulphide isomerase family member)
- NKD2 (NKD inhibitor of WNT signaling pathway 2)
- TNFAIP6 (TNF alpha induced protein 6)
- CIB1 (calcium and integrin binding 1)
- MUSK (muscle associated receptor tyrosine kinase)
- GPER1 (G protein-coupled estrogen receptor 1)
- LRP4 (LDL receptor related protein 4)
- STX4 (syntaxin 4)
- PRKCI (protein kinase C iota)
- AKAP5 (A-kinase anchoring protein 5)
- WNT3A (Wnt family member 3A)
- PDPK1 (3-phosphoinositide dependent protein kinase 1)
- LRP1 (LDL receptor related protein 1)
- ZDHHC5 (zDHHC palmitoyltransferase 5)
- EPHA2 (EPH receptor A2)
- EZR (ezrin)
- KIF5B (kinesin family member 5B)
- PGRMC1 (progesterone receptor membrane component 1)
- TNF (tumor necrosis factor)
- CLIP3 (CAP-Gly domain containing linker protein 3)
- LGALS3 (galectin 3)
- CLN3 (CLN3 lysosomal/endosomal transmembrane protein, battenin)
- DSG1 (desmoglein 1)
- CNST (consortin, connexin sorting protein)
- EFCAB7 (EF-hand calcium binding domain 7)
- ATP2B4 (ATPase plasma membrane Ca2+ transporting 4)
- DPP10 (dipeptidyl peptidase like 10)
- LAMA1 (laminin subunit alpha 1)
- STAC2 (SH3 and cysteine rich domain 2)
- PRNP (prion protein)
- PRKACA (protein kinase cAMP-activated catalytic subunit alpha)
- ARHGEF16 (Rho guanine nucleotide exchange factor 16)
- VIL1 (villin 1)
- PLS1 (plastin 1)
- EGFR (epidermal growth factor receptor)
- DLG1 (discs large MAGUK scaffold protein 1)
